Relations of Homo sapiens MIR451A in curated interaction databases, through Pathway Commons

MIR451A interacts with AGO2 (BioGRID) [PMID 25681748, 29955039]; AIMP1 (BioGRID) [PMID 28431233]; AIMP2 (BioGRID) [PMID 28431233]; APOBEC3B (BioGRID) [PMID 28431233]; AQR (BioGRID) [PMID 28431233]; ATF1 (BioGRID) [PMID 28431233]; C1QBP (BioGRID) [PMID 28431233]; DARS1 (BioGRID) [PMID 28431233]; DDX1 (BioGRID) [PMID 28431233]; DDX21 (BioGRID) [PMID 28431233]; DDX3X (BioGRID) [PMID 28431233]; DHX36 (BioGRID) [PMID 28431233]; DHX37 (BioGRID) [PMID 28431233]; EIF2AK2 (BioGRID) [PMID 28431233]; EPRS1 (BioGRID) [PMID 28431233]; ERAL1 (BioGRID) [PMID 28431233]; FUS (BioGRID) [PMID 28431233]; GRSF1 (BioGRID) [PMID 28431233]; HNRNPA0 (BioGRID) [PMID 28431233]; HNRNPA1 (BioGRID) [PMID 28431233]; HNRNPA2B1 (BioGRID) [PMID 28431233]; HNRNPA3 (BioGRID) [PMID 28431233]; HNRNPF (BioGRID) [PMID 28431233]; HNRNPH1 (BioGRID) [PMID 28431233]; HNRNPH2 (BioGRID) [PMID 28431233].
MIR451A interacts with HNRNPH3 (BioGRID) [PMID 28431233]; HNRNPK (BioGRID) [PMID 28431233]; HNRNPL (BioGRID) [PMID 28431233]; HNRNPM (BioGRID) [PMID 28431233]; HNRNPR (BioGRID) [PMID 28431233]; IARS1 (BioGRID) [PMID 28431233]; IGF2BP1 (BioGRID) [PMID 28431233]; IGF2BP2 (BioGRID) [PMID 28431233]; IGF2BP3 (BioGRID) [PMID 28431233]; KARS1 (BioGRID) [PMID 28431233]; KNOP1 (BioGRID) [PMID 28431233]; LARP7 (BioGRID) [PMID 28431233]; LARS1 (BioGRID) [PMID 28431233]; LIN28A (BioGRID) [PMID 28431233]; LRPPRC (BioGRID) [PMID 28431233]; MARS1 (BioGRID) [PMID 28431233]; MATR3 (BioGRID) [PMID 28431233]; MSI2 (BioGRID) [PMID 28431233]; NOL6 (BioGRID) [PMID 28431233]; NONO (BioGRID) [PMID 28431233]; NUDT16L1 (BioGRID) [PMID 28431233]; NUDT21 (BioGRID) [PMID 28431233]; PDCD11 (BioGRID) [PMID 28431233]; PGAM5 (BioGRID) [PMID 28431233]; PRMT1 (BioGRID) [PMID 28431233].
MIR451A interacts with PTBP1 (BioGRID) [PMID 28431233]; PTBP3 (BioGRID) [PMID 28431233]; PUF60 (BioGRID) [PMID 28431233]; RARS1 (BioGRID) [PMID 28431233]; RBFOX2 (BioGRID) [PMID 28431233]; RBM14 (BioGRID) [PMID 28431233]; RBM14-RBM4 (BioGRID) [PMID 28431233]; RBM4 (BioGRID) [PMID 28431233]; RTCA (BioGRID) [PMID 28431233]; RTCB (BioGRID) [PMID 28431233]; SF3A1 (BioGRID) [PMID 28431233]; SF3A3 (BioGRID) [PMID 28431233]; SF3B1 (BioGRID) [PMID 28431233]; SF3B2 (BioGRID) [PMID 28431233]; SF3B3 (BioGRID) [PMID 28431233]; SF3B4 (BioGRID) [PMID 28431233]; SFPQ (BioGRID) [PMID 28431233]; SUGP2 (BioGRID) [PMID 28431233]; SYNCRIP (BioGRID) [PMID 28431233]; TAF15 (BioGRID) [PMID 28431233]; TENT2 (BioGRID) [PMID 28431233]; TRA2A (BioGRID) [PMID 28431233]; TRA2B (BioGRID) [PMID 28431233]; UPF1 (BioGRID) [PMID 28431233]; UTP20 (BioGRID) [PMID 28431233].
MIR451A interacts with YBX1 (BioGRID) [PMID 28431233]; YBX2 (BioGRID) [PMID 28431233]; YBX3 (BioGRID) [PMID 28431233]; ZNF346 (BioGRID) [PMID 28431233].